# ATPase activator activity

Organism: Homo sapiens
Source: Gene Ontology annotations
Aspect: molecular function
Evidence codes: IBA biological aspect of ancestor; IDA direct assay; IEA electronic annotation; IGI genetic interaction; ISS sequence or structural similarity; TAS traceable author statement

Binds to and increases the activity of an ATP hydrolysis activity.

Genes annotated directly (23):
- DNAJB4 (DnaJ heat shock protein family (Hsp40) member B4): enables, IDA PMID:24318877
- DNAJA2 (DnaJ heat shock protein family (Hsp40) member A2): enables, IDA PMID:24318877; IBA; IEA
- ATP1B2 (ATPase Na+/K+ transporting subunit beta 2): enables, IDA (has input ATP1A1; occurs in sodium:potassium-exchanging ATPase complex; part of positive regulation of P-type sodium:potassium-exchanging transporter activity; has input ATP1A2; occurs in sodium:potassium-exchanging ATPase complex) PMID:10636900; IDA (occurs in sodium:potassium-exchanging ATPase complex) PMID:19542013; IBA
- DNAJB1 (DnaJ heat shock protein family (Hsp40) member B1): enables, IDA PMID:20060297; IDA (has input HSPA8; part of positive regulation of protein folding; has input UniProtKB:P0DMV8; part of positive regulation of protein folding; has input UniProtKB:P0DMV9) PMID:23921388; IDA PMID:24318877; TAS
- MYBPC3 (myosin binding protein C3): enables, ISS
- DNAJA1 (DnaJ heat shock protein family (Hsp40) member A1): enables, IDA PMID:24318877; IBA; IEA
- DNAJC7 (DnaJ heat shock protein family (Hsp40) member C7): enables, TAS
- DNAJC1 (DnaJ heat shock protein family (Hsp40) member C1): enables, TAS PMID:14668352; IEA
- DNAJB2 (DnaJ heat shock protein family (Hsp40) member B2): enables, IDA PMID:22219199; IDA PMID:28031292; IDA PMID:7957263; IBA
- FXYD2 (FXYD domain containing ion transport regulator 2): enables, ISS (occurs in kidney outer medulla cell; occurs in renal medulla; occurs in sodium:potassium-exchanging ATPase complex; part of positive regulation of P-type sodium:potassium-exchanging transporter activity; has input ATP1A1)
- DNAJC24 (DnaJ heat shock protein family (Hsp40) member C24): enables, IDA PMID:22367199; IBA
- NKRF (NFKB repressing factor): enables, IDA (has input DHX15) PMID:32179686; IBA
- AHSA1 (activator of HSP90 ATPase activity 1): enables, IDA PMID:12504007; IDA PMID:27353360; IDA (has input HSP90AA1) PMID:29127155; IEA; 1 more
- AHSA2P (activator of HSP90 ATPase homolog 2, pseudogene): enables, IEA; IBA
- DNAJC2 (DnaJ heat shock protein family (Hsp40) member C2): enables, TAS; IEA
- TOR1AIP2 (torsin 1A interacting protein 2): enables, IDA PMID:23569223; IDA PMID:24275647; IEA
- GTF2H4 (general transcription factor IIH subunit 4): enables, IEA
- HSCB (HscB mitochondrial iron-sulfur cluster cochaperone): enables, IEA
- DNAJC10 (DnaJ heat shock protein family (Hsp40) member C10): enables, IEA
- ATP1B1 (ATPase Na+/K+ transporting subunit beta 1): enables, IDA (has input ATP1A1; occurs in sodium:potassium-exchanging ATPase complex; part of positive regulation of P-type sodium:potassium-exchanging transporter activity; has input ATP1A2; occurs in sodium:potassium-exchanging ATPase complex) PMID:10636900; IGI with ATP1A4 (occurs in sperm; occurs in sodium:potassium-exchanging ATPase complex; has input ATP1A4; part of positive regulation of P-type sodium:potassium-exchanging transporter activity) PMID:16861705; IGI with ATP1A2 (occurs in plasma membrane; has input ATP1A2; occurs in sodium:potassium-exchanging ATPase complex) PMID:18728015; IDA (occurs in sodium:potassium-exchanging ATPase complex; has input UniProtKB:P05024) PMID:19542013; 4 more
- ATP1B3 (ATPase Na+/K+ transporting subunit beta 3): enables, IDA (has input ATP1A1; occurs in sodium:potassium-exchanging ATPase complex; part of positive regulation of P-type sodium:potassium-exchanging transporter activity; has input ATP1A2; occurs in sodium:potassium-exchanging ATPase complex) PMID:10636900; IDA (occurs in sodium:potassium-exchanging ATPase complex) PMID:19542013; IBA
- DNAJB6 (DnaJ heat shock protein family (Hsp40) member B6): enables, IDA PMID:11896048; TAS
- TOR1AIP1 (torsin 1A interacting protein 1): enables, IDA PMID:23569223; IEA

Genes annotated directly: enables, IBA (4):
- ATP4B (ATPase H+/K+ transporting subunit beta)
- DNAJA4 (DnaJ heat shock protein family (Hsp40) member A4)
- DNAJC15 (DnaJ heat shock protein family (Hsp40) member C15)
- DNAJC19 (DnaJ heat shock protein family (Hsp40) member C19)

Identifier: GO:0001671
Synonyms: ATPase stimulator activity
Parent terms: is a molecular function activator activity
